HS604T
Homo sapiens, Harmonizome dataset CCLE Cell Line Gene Expression Profiles

disease: lymphoma; Hodgkins disease (Cell Line Ontology, CLO_0004018)

Set type: cell line
Association: gene-cell line associations by differential expression of gene across cell lines
Measurement: gene expression by microarray

High expression (346):
PODN, NRXN3, SYNPO2, LIMS2, ADGRD1, PDGFRB, CSNK1G2-AS1, LMOD1, AEBP1, SEMA5A, HOXB1, DEFB125, C1orf198, CNNM2, MYOZ1, LINC02716, NKX2-3, C1QTNF7, CARMN, NKX2-5, LOC100506725, CORIN, IRAG1, DCLK2, LPP,
SSC5D, CFAP46, GJD3, ITGA8, KRT82, LOC100505870, NRAP, ARHGAP1, ANP32D, XIRP1, MYH3, ITIH3, OXTR, TLX1, TP53INP2, ILK, COL15A1, ARMC9, DMPK, DEPP1, POSTN, ITGA11, EHD3, HTR2B, PRRT1,
MYH11, KANK2, PPP1R14A, TMEM212, SEPTIN4, ADAM3A, ADCY9, ADGRA2, COX7A1, PBOV1, COL14A1, PRELP, FBXO32, C16orf78, TNFSF4, LUM, SPATA32, GGN, NUPR1, IL18BP, LOC643733, GRIA1, CALCOCO1, FILIP1L, CALCR,
ADH1B, CNN1, MXRA8, CFAP157, CD4, ACTA2, MAP1LC3A, CXCL12, GDF3, SPATA31F1, RRAS, LYVE1, ARHGEF17, CHRM2, ABHD4, FAM43A, MYL9, TNFSF12, C1orf54, ADRA1B, FLJ32154, THAP8, SNPH, ARID5B, PRSS55,
CCDC92, APPL2, FN3K, CLIP3, LINC00309, COL3A1, COL4A1, TMTC1, STON1, TSSK1B, TPP1, MAN1C1, PTGIR, C1R, CYB5R3, C1S, OLFML2B, DENND2B, RCAN2, EFHD1, MYLK, PDLIM3, KCNA6, MYOCD, IQUB,
TEX56P, C2, NAALADL1, NUP210P1, MMP19, COL5A1, PARVA, ZNF479, ECRG4, LOC644135, FGF17, INPP5A, TBC1D29P, CLCA3P, PWRN2, SNX33, OPCML, MYH1, ACOD1, SEC14L3, GREM1, CARD16, GOLGA6L2, ACAN, LINC00347,
LOC285627, C16orf82, NOTCH3, PKIG, TNS1, RXFP1, ZBTB4, DSTN, ANGPTL2, DRC2, IL36A, TERB1, LRP10, CALD1, NEXN, CD226, SULF1, A2M, BDH2, CCDC107, GRID2, FHL1, FAM171A2, WFDC1, RBPMS,
HEPACAM, LINC00102, CSRP1, H1-7, SPIC, CDH11, CTF1, LINC00550, MXRA7, CEACAM19, CHRDL2, CCDC81, LAMB2, PCGF5, HBD, ZSWIM2, SERPINB11, SYDE1, MYO1C, ARSK, CNTNAP1, TMEM204, COL4A2, CPZ, GCNT4,
DPH3P1, CRISPLD2, ADARB1, EHD2, FARP1, CDH13, KCTD10, FEZF2, KCNA4, SPTAN1, PELO, SLC5A5, TCF7L1, TNS2, SPACA7, NATD1, PINK1, KLF9, NIPAL3, PTGDS, HMCN1, TAGLN, DCSTAMP, CSN3, TRIM32,
RABGAP1, DRAM1, VCL, SSPN, GPX3, THY1, KLLN, USP53, TGFB1I1, VCAM1, PDE8B, SGCG, PPP1R3C, SMCP, FZD4, CD34, ADAM5, EMILIN1, FLNA, LINC02078, AMER1, ATP10D, ACVRL1, GFAP, SGCA,
OR10A5, EVA1B, STOM, LASP1, LHFPL5, SUCNR1, CCDC80, MOS, DNAJB5, ABRA, SCN9A, SOD3, EFCAB5, SLC6A1, TPM2, ISM1, LBH, FYCO1, CCDC159, SLCO3A1, NTRK2, RAB3IL1, WDR88, PTH1R, MSH4,
CITED2, TYRO3P, CSRP2, ID4, HMGB4, IGFBP5, STX12, LOC338963, IFFO1, CTIF, LOC100507403, HDAC5, MAP1A, GRAMD2B, VIP, TNP2, FNIP2, GZMK, ARRDC4, THBS2, NLRP2, UBE2E2, AGBL3, NR2F2, FBLN5,
AZGP1P1, OLFML1, GDF10, TBC1D2B, ATP8B5P, COL12A1, TUB, RGS9, MAN2B2, LOC100506504, PKD2, ATP1A4, FGL2, KCNE4, SPATA8, NIPAL4, COL1A2, SMR3A, CELA3B, GLS, C10orf53, DORIP1, SPRR2C, ADAMTSL5, BGN,
NRIP2, KCNS2, GCK, ACTN4, VASN, PLPP1, ZNF580, IGFBP4, PZP, SGSH, FREM3, NGF, GPR37, TNFSF18, LELP1, FOXF1, SMIM10, OPRPN, METRNL, FMOD, CFAP47

Low expression (560):
GLE1, LOC100507600, DONSON, CENPH, NXPH1, TTF2, WDHD1, ZWILCH, LINC01565, CENPK, PAQR3, FANCG, FOXE3, KNTC1, PRPF4, RAD54L, PCSK1, IPPK, POU4F2, ATP6V0A4, MIS18A, UCHL5, RMI1, CMSS1, CKAP2,
TCERG1, RACGAP1, ARL6IP6, SMC2, XPO1, KIF18A, POLR2B, NUP58, HAUS6, POLD3, NUP155, DNA2, DSCC1, STIL, EXOSC2, SLC13A1, RBM12, TIMELESS, CEMP1, RANBP1, OR1F2P, RFC3, RRM1, ZNF367, CCNF,
MAP3K9, NR2C2AP, LINC01549, CYP2C19, AQP8, RXRG, POLE3, SLF1, ARF2P, WEE1, PHF2P1, XPO4, BRIP1, TMEM14B, TTC32, CIAO2A, HAUS3, LALBA, CDC6, TEDC2, MCM4, RFWD3, PIGW, LRRC45, CENPL,
EME1, SPAG5, MCM6, NCAPG, SSH2, TTC23L, SLC67A2, PRC1, RFC2, RBMX, TOP2A, CDCA8, KIF23, PRIM2, FIRRM, OR2J3, NSD2, FBXO5, CCNB1, DSN1, PASK, PIGL, RNPS1, HMGB3, CSTF3,
POLA1, POLQ, NEMP1, DHX34, ZNF267, CCSER1, MCM5, DBR1, LIN9, ZNF473, CTNNAL1, UTP15, NUP85, ATAD2, LSM5, RECQL4, CIT, TRAIP, C19orf48P, KIF15, DDX25, PDSS1, PDE7A, CDT1, RGSL1,
FOXJ3, ORC1, BUB1, COX8C, UBE3D, RBBP5, ZNF101, HJURP, BTC, NUCLEOLIN, RRM2, AFG3L1P, FAM47A, KIF20B, GART, POLR2D, UBA2, SKA1, AURKB, GPSM2, FOXM1, PPIF, CDK5RAP2, NUP153, CCNE2,
FANCD2, ANO3, NFYA, ASPM, NUP160, MYO19, FBXO45, SRSF2, ARHGAP11A, DBF4, PMCH, FASTKD4, RAD51AP1, SUV39H2, PRMT3, CDC7, SNRPD1, CFAP161, PRR11, MRPS30, LDHAL6A, KNL1, EWSR1, JAML, SPC25,
NPAP1, BARD1, HAUS5, DTL, UTP18, CDK5R1, PPAT, YEATS4, MELK, NEK2, RGS9BP, SPTY2D1, ARL14, GPR18, MIR4453HG, CDCA2, NOL12, BUB1B, ORC2, LCN1, TTK, ZNF584, CENPQ, TPM3, FGFBP3,
MCM2, GINS4, MAD2L1, EZH2, ALG6, KIF14, POLR1F, FANCI, ALG10B, NUF2, RAD51, ZNF485, DKC1, NUP205, GTPBP3, MASTL, ZC3H8, URB2, USP1, PIGX, ZBTB11, MIOS, KPNA2, CEP72, NKPD1,
TH, TMC1, KIF11, KIF2C, CPAP, RNF138, ZNF227, MRPL30, TTLL11, GEN1, GTSE1, STARD7, CDH24, SASS6, SLC18A2, CENPO, ATL2, TRIP13, RBM12B, CABLES2, MCM3, FUBP3, C9orf40, HELLS, PUS7,
C2orf69, CMAS, MKI67, CCDC34, PIGA, CEP85, NDC1, POLR1E, AGPAT5, CCHCR1, LSM2, PSMC3IP, IQGAP3, IL12B, POLD1, CENPF, POLR1C, CPSF3, PARPBP, ZGRF1, RNF168, CDCA5, ZBTB35, ARIH2OS, ARGLU1-DT,
PDIK1L, KIF4A, C22orf46P, MIS12, PAXIP1, CBX3, SNRPA, SUCO, HAUS2, RBM38, GINS2, CPSF6, PAICS, USP37, PRMT7, C16orf46, ENPP7, SELENOI, RSRC1, ST8SIA2, GPD1, NLRP11, MED14, IMMP1L, TMPO,
BORA, NCAPG2, ABCC11, GRHL1, CHAC2, NUP35, CEP55, QSOX2, NUDT1, PRIM1, TOPBP1, THAP9, CRB2, KIF22, KDM1A, TDP1, DHX9, KICS2, CHAF1A, C1QBP, KLHL7, RPA1, CDC25A, TACC3, MCM10,
NAA35, FLG, HEATR3, SERBP1, RTTN, SGO2, MED26, CDK1, CENPW, OBI1, TIPE1, RSKR, ATP6V1B1, TPRKB, RORB, PCLAF, HPS4, N4BP2L2-IT2, LRRC58, LRP8, SP3, CDK9, DDX55, MTBP, CAMSAP1,
SNHG20, HNRNPR, LOC283856, BIRC5, SIRT7, TIMCC, PNLIP, RFC4, POLA2, DTYMK, PTTG3P, TADA1, LOC81691, MAPK4, RFXAP, MCM8, ZNF252P-AS1, PAGE4, CYRIB, TBC1D31, MFSD6L, HNRNPC, PPIH, RFC5, MSH2,
PARP2, NUP107, MZT1, CRCP, SFMBT1, POLE, INIP, FARSB, PSMD11, DDIAS, WDR5, SETDB1, ORC6, UBE2T, CCNA2, OR2S2, SRSF1, CENPU, SUPT16H, CKAP2L, OTUD6B, CCDC18, FIGNL1, PSMD14, KCNA5,
MCM7, CHAF1B, BRCA1, MTFR2, TTC9B, CCDC177, LRIG2, CDC20, TICRR, NCBP1, SHCBP1, CDC45, KLHL32, INCENP, OLA1, LIM2, HASPIN, DBF4B, PPP1CC, CLN6, ZNF551, ESPL1, MXD3, CAPN15, LIG1,
NAA40, HSPA14, SRPK1, PLK4, MTMR12, ZNF207, SLC25A5, SFR1, MND1, PAXBP1, KHDRBS1, SPN, ATP23, CKS2, TMEM107, TSPEAR-AS2, TCF19, GINS3, RUVBL2, ILF2, NDC80, GINS1, ACTL6A, EXO1, IQCB1,
CYLC2, RBIS, RIF1, TRMT6, POLE2, GTPBP4, NECAB2, LOC100133039, POLR1B, TAB3, UROC1, MSH6, BLM, ERCC6L, EXOSC5, FKBPL, RBM14, ZNF446, MRPL3, ODAD4, CCT6A, FANCM, DNMT1, ZWINT, FANCA,
NCAPD3, USP24, DCLRE1B, RUVBL1, PRKDC, LOC100507599, RPL8, TARDBP, WDR75, PRPF3, BYSL, EXOSC3, DEPDC1, GFM1, TEX10, SPEN-AS1, DHX15, EFTUD2, NCAPH, ALYREF, CDC25C, NR1I3, HNRNPA1, PALB2, NTAQ1,
MRE11, PITHD1, PRPF40A, ITGB3BP, PPP1R16A, RPL10, SAAL1, MEPE, ACP1, L2HGDH, PRPSAP2, AUNIP, C5orf34, CHCHD4, ODC1, AFG2B, VXN, WDR3, LIG3, RNASEH2A, ZBTB12, CSE1L, ZNF780A, OIP5, PIK3CB,
MKRN7P, XTBD1, VRK1, SCRT1, HNRNPD, ZNF776, LCE2B, QTRT2, CEP128, VARS2, ELP1, CDC5L, PDCD7, WRAP53, GLMN, UMPS, ALDH1L1, FCRL1, NT5C1B, SMC1A, DUT, HAUS1, CKAP5, CCDC9, CDKN3,
DCK, CEP152, ANP32E, NDUFAF6, DHRS11, AURKA, LRR1, CHTF18, RMI2, MTF2
